Translation-1 iModulon
Staphylococcus aureus USA300, iModulonDB, dataset staph_precise165

Function: Cellular Processes
Category: functional
Method: independent component analysis of an RNA expression compendium
Expression variance explained: 3.21%

Member genes:
- rplJ (USA300HOU_RS02835): 50S ribosomal protein L10 [Translation, ribosomal structure and biogenesis]
- rplL (USA300HOU_RS02840): 50S ribosomal protein L7/L12 [Translation, ribosomal structure and biogenesis]
- rsmC (USA300HOU_RS02845): methyltransferase [Translation, ribosomal structure and biogenesis]
- USA300HOU_RS02860: 50S ribosomal protein L7/L12 [Translation, ribosomal structure and biogenesis]
- rpsL (USA300HOU_RS02865): 30S ribosomal protein S12 [Translation, ribosomal structure and biogenesis]
- rpsG (USA300HOU_RS02870): 30S ribosomal protein S7 [Translation, ribosomal structure and biogenesis]
- fusA (USA300HOU_RS02875): elongation factor G [Translation, ribosomal structure and biogenesis]
- rplQ (USA300HOU_RS12040): 50S ribosomal protein L17 [Translation, ribosomal structure and biogenesis]
- rpoA (USA300HOU_RS12045): DNA-directed RNA polymerase subunit alpha [Transcription]
- rpsK (USA300HOU_RS12050): 30S ribosomal protein S11 [Translation, ribosomal structure and biogenesis]
- rpsM (USA300HOU_RS12055): 30S ribosomal protein S13 [Translation, ribosomal structure and biogenesis]
- rpmJ (USA300HOU_RS12060): 50S ribosomal protein L36 [Translation, ribosomal structure and biogenesis]
- infA (USA300HOU_RS12065): translation initiation factor IF-1 [Translation, ribosomal structure and biogenesis]
- adK (USA300HOU_RS12070): adenylate kinase [Nucleotide transport and metabolism]
- secY (USA300HOU_RS12075): protein translocase subunit SecY [ Intracellular trafficking, secretion, and vesicular transport]
- rplO (USA300HOU_RS12080): 50S ribosomal protein L15 [Translation, ribosomal structure and biogenesis]
- rpmD (USA300HOU_RS12085): 50S ribosomal protein L30 [Translation, ribosomal structure and biogenesis]
- rpsE (USA300HOU_RS12090): 30S ribosomal protein S5 [Translation, ribosomal structure and biogenesis]
- rplR (USA300HOU_RS12095): 50S ribosomal protein L18 [Translation, ribosomal structure and biogenesis]
- rplF (USA300HOU_RS12100): 50S ribosomal protein L6 [Translation, ribosomal structure and biogenesis]
- rpsH (USA300HOU_RS12105): 30S ribosomal protein S8 [Translation, ribosomal structure and biogenesis]
- rpsZ (USA300HOU_RS12110): 30S ribosomal protein S14 type Z [Translation, ribosomal structure and biogenesis]
- rplE (USA300HOU_RS12115): 50S ribosomal protein L5 [Translation, ribosomal structure and biogenesis]
- rplX (USA300HOU_RS12120): 50S ribosomal protein L24 [Translation, ribosomal structure and biogenesis]
- rplN (USA300HOU_RS12125): 50S ribosomal protein L14 [Translation, ribosomal structure and biogenesis]
- rpsQ (USA300HOU_RS12130): 30S ribosomal protein S17 [Translation, ribosomal structure and biogenesis]
- rpmC (USA300HOU_RS12135): 50S ribosomal protein L29 [Translation, ribosomal structure and biogenesis]
- rplP (USA300HOU_RS12140): 50S ribosomal protein L16 [Translation, ribosomal structure and biogenesis]
- rpsC (USA300HOU_RS12145): 30S ribosomal protein S3 [Translation, ribosomal structure and biogenesis]
- rplV (USA300HOU_RS12150): 50S ribosomal protein L22 [Translation, ribosomal structure and biogenesis]
- rpsS (USA300HOU_RS12155): 30S ribosomal protein S19 [Translation, ribosomal structure and biogenesis]
- rplB (USA300HOU_RS12160): 50S ribosomal protein L2 [Translation, ribosomal structure and biogenesis]
- rplW (USA300HOU_RS12165): 50S ribosomal protein L23 [Translation, ribosomal structure and biogenesis]
- rplD (USA300HOU_RS12170): 50S ribosomal protein L4 [Translation, ribosomal structure and biogenesis]
- rplC (USA300HOU_RS12175): 50S ribosomal protein L3 [Translation, ribosomal structure and biogenesis]
- rpsJ (USA300HOU_RS12180): 30S ribosomal protein S10 [Translation, ribosomal structure and biogenesis]
